Organism: Homo sapiens
Source: Enrichr library Rummagene kinases
Set type: gene sets mined from supplementary tables of open-access papers
Resource: https://rummagene.com/

Genes (23):
CCL4, CCL4L1, CCL4L2, CD8A, CLEC5A, COG4, CTLA4, FASLG, FCGR3A, FCGR3B, GZMB, GZMH, IL21R, IL2RA, KLHL3, KNG1, MAP4K1, MEFV, NAA16, NR1D1, PLCG1, PSMD4, TGFBR2

Gene set: PMC9428610-Table 2.xlsx-Marker Genes final-ITK ITK
Study: PMC9428610
